Gene list: hsa-miR-3193
Species: Homo sapiens
Database: Harmonizome dataset TargetScan Predicted Conserved microRNA Targets
Link: http://www.targetscan.org/cgi-bin/targetscan/vert_70/targetscan.cgi?mirg=hsa-miR-3193
Set type: microRNA
Association: target gene-microRNA associations predicted using conserved miRNA seed sequences
Measurement: association by computational motif search

Genes (9):
RNF40, STC2, KCNA5, NLGN4X, ID3, AUP1, BRD2, ZNF385A, SP1
